Organism: Mus musculus (genes given as human orthologs)
Source: Harmonizome dataset MPO Gene-Phenotype Associations
Set type: phenotype
Association: gene-phenotype associations from phenotyping studies of knockout mice
Measurement: association by various assays depending on phenotype

Genes (1):
TRIM71

Gene list: absent lateral ventricles
absence of the cavity in each of the cerebral hemispheres derived from the cavity of the embryonic neural tube; lateral ventricles are separated from each other by the septum pellucidum, and each communicates with the third ventricle by the foramen of Monro, through which also the choroid plexuses of the lateral ventricles become continuous with that of the third ventricle (Mammalian Phenotype Ontology, MP_0012680)
Link: http://www.informatics.jax.org/searches/Phat.cgi?id=MP:0012680
